# monoacylglycerol catabolic process

Organism: Danio rerio
Source: Gene Ontology annotations
Aspect: biological process
Evidence codes: IBA biological aspect of ancestor; ISS sequence or structural similarity

The chemical reactions and pathways resulting in the breakdown of monoacylglycerol, any ester of glycerol in which any one of its hydroxyl groups has been acylated with a fatty acid, the other being non-esterified.

Genes annotated directly (2):
- si:ch211-117n7.6 (si:ch211-117n7.6): involved in, IBA
- abhd12 (abhydrolase domain containing 12, lysophospholipase): involved in, ISS; IBA

Identifier: GO:0052651
Synonyms: monoacylglycerol breakdown; monoacylglycerol catabolism; monoacylglycerol degradation
Parent terms: is a monoacylglycerol metabolic process; is a acylglycerol catabolic process
